Folate metabolism
Homo sapiens, INOH, ConsensusPathDB

Genes (31):
ALDH1L1, AMT, ATIC, DHFR, FPGS, FTCD, GART, GCH1, MTHFD1, MTHFD1L, MTHFD2, MTHFR, MTHFS, MTR, NME1, NME1-NME2, NME2, NME3, NME4, NME5, NME6, NME7, NUDT2, PKLR, PKM,
PTS, QDPR, SHMT1, SHMT2, SPR, TYMS
